# PD242895

Organism: Homo sapiens
Source: Probes & Drugs

Targets (5):
- PIK3CG (phosphatidylinositol-4,5-bisphosphate 3-kinase catalytic subunit gamma): biochemical pActivity 5.62
- PIK3CD (phosphatidylinositol-4,5-bisphosphate 3-kinase catalytic subunit delta): biochemical pActivity 5.24
- PIK3CA (phosphatidylinositol-4,5-bisphosphate 3-kinase catalytic subunit alpha): biochemical pActivity 5.38
- PRKDC (protein kinase, DNA-activated, catalytic subunit): biochemical pActivity 5.96
- PIK3CB (phosphatidylinositol-4,5-bisphosphate 3-kinase catalytic subunit beta): biochemical pActivity 4.64
